Organism: Arabidopsis thaliana
Source: miEAA, miRBase Cluster precursor

microRNAs (3):
ath-MIR5630a, ath-MIR5630b, ath-MIR5666

microRNA set: chr1 12011152 12035135
